Organism: Canis lupus familiaris
Source: Gene Ontology annotations
Aspect: biological process
Evidence codes: IEA electronic annotation

Genes annotated directly (1):
- ACTN3 (actinin alpha 3): involved in, IEA

GO term: positive regulation of skeletal muscle tissue growth
Any process that activates, maintains or increases the rate of skeletal muscle growth.
Identifier: GO:0048633
Synonyms: up regulation of skeletal muscle growth; up-regulation of skeletal muscle growth; upregulation of skeletal muscle growth
Parent terms: is a regulation of skeletal muscle tissue growth; is a positive regulation of developmental growth; is a positive regulation of skeletal muscle tissue development
Regulates: positively regulates skeletal muscle tissue growth
